GO term: regulation of delayed rectifier potassium channel activity
Species: Homo sapiens
Database: Gene Ontology annotations
Description: Any process that modulates the frequency, rate or extent of delayed rectifier potassium channel activity.
Identifier: GO:1902259
Parent terms: is a regulation of transmembrane transporter activity
Child terms with annotated genes: negative regulation of delayed rectifier potassium channel activity (6)
Aspect: biological process
Evidence codes: ISS sequence or structural similarity

Genes annotated directly (1):
- VAMP2 (vesicle associated membrane protein 2): involved in, ISS

Further genes annotated to more specific terms (6):
ANK3, KCNE1, KCNE2, KCNE3, KCNQ1, KCNRG
